negative regulation of PERK-mediated unfolded protein response (GO:1903898)
Homo sapiens, miEAA, GO Annotations indirect mature

microRNAs (271):
hsa-let-7a-5p, hsa-let-7b-5p, hsa-let-7c-5p, hsa-let-7d-5p, hsa-let-7e-5p, hsa-let-7f-5p, hsa-let-7g-5p, hsa-let-7i-5p, hsa-miR-1-3p, hsa-miR-101-3p, hsa-miR-106a-5p, hsa-miR-106b-5p, hsa-miR-10a-5p, hsa-miR-10b-5p, hsa-miR-1207-5p, hsa-miR-122-5p, hsa-miR-122b-5p, hsa-miR-1266-5p, hsa-miR-1267, hsa-miR-1271-3p, hsa-miR-1276, hsa-miR-1277-5p, hsa-miR-128-3p, hsa-miR-1293, hsa-miR-1297,
hsa-miR-130a-3p, hsa-miR-130b-3p, hsa-miR-136-5p, hsa-miR-140-3p, hsa-miR-141-3p, hsa-miR-142-3p, hsa-miR-1468-3p, hsa-miR-148b-5p, hsa-miR-17-5p, hsa-miR-1827, hsa-miR-186-5p, hsa-miR-190a-3p, hsa-miR-1910-3p, hsa-miR-194-3p, hsa-miR-196a-5p, hsa-miR-196b-5p, hsa-miR-19a-3p, hsa-miR-19b-3p, hsa-miR-200a-3p, hsa-miR-202-3p, hsa-miR-2052, hsa-miR-20a-5p, hsa-miR-20b-3p, hsa-miR-20b-5p, hsa-miR-210-3p,
hsa-miR-221-3p, hsa-miR-2467-3p, hsa-miR-26a-5p, hsa-miR-26b-3p, hsa-miR-26b-5p, hsa-miR-29b-1-5p, hsa-miR-301a-3p, hsa-miR-301b-3p, hsa-miR-3065-5p, hsa-miR-30a-5p, hsa-miR-30b-5p, hsa-miR-30c-5p, hsa-miR-30d-5p, hsa-miR-30e-5p, hsa-miR-3122, hsa-miR-3137, hsa-miR-3145-3p, hsa-miR-3146, hsa-miR-3150b-3p, hsa-miR-3153, hsa-miR-3180-5p, hsa-miR-3185, hsa-miR-3191-5p, hsa-miR-3192-5p, hsa-miR-32-3p,
hsa-miR-329-5p, hsa-miR-335-5p, hsa-miR-337-5p, hsa-miR-34b-3p, hsa-miR-3609, hsa-miR-3612, hsa-miR-3614-5p, hsa-miR-362-3p, hsa-miR-363-5p, hsa-miR-3660, hsa-miR-3662, hsa-miR-3664-3p, hsa-miR-3665, hsa-miR-3666, hsa-miR-367-5p, hsa-miR-3689d, hsa-miR-375-3p, hsa-miR-376a-2-5p, hsa-miR-378a-5p, hsa-miR-3913-5p, hsa-miR-3927-3p, hsa-miR-3929, hsa-miR-3973, hsa-miR-410-3p, hsa-miR-425-5p,
hsa-miR-4251, hsa-miR-4257, hsa-miR-4277, hsa-miR-4280, hsa-miR-4295, hsa-miR-4303, hsa-miR-4329, hsa-miR-4436a, hsa-miR-4458, hsa-miR-4465, hsa-miR-4478, hsa-miR-4483, hsa-miR-4500, hsa-miR-450a-1-3p, hsa-miR-450b-3p, hsa-miR-4518, hsa-miR-452-3p, hsa-miR-4526, hsa-miR-454-3p, hsa-miR-4645-3p, hsa-miR-4649-3p, hsa-miR-4652-3p, hsa-miR-4654, hsa-miR-4663, hsa-miR-4668-3p,
hsa-miR-4679, hsa-miR-4698, hsa-miR-4700-3p, hsa-miR-4713-3p, hsa-miR-4722-5p, hsa-miR-4736, hsa-miR-4742-3p, hsa-miR-4743-3p, hsa-miR-4763-3p, hsa-miR-4768-3p, hsa-miR-4769-5p, hsa-miR-4784, hsa-miR-4786-3p, hsa-miR-485-5p, hsa-miR-488-3p, hsa-miR-490-3p, hsa-miR-495-3p, hsa-miR-496, hsa-miR-498-5p, hsa-miR-5000-3p, hsa-miR-5011-5p, hsa-miR-505-3p, hsa-miR-505-5p, hsa-miR-508-3p, hsa-miR-510-3p,
hsa-miR-512-3p, hsa-miR-513c-5p, hsa-miR-514b-5p, hsa-miR-519a-3p, hsa-miR-519b-3p, hsa-miR-519c-3p, hsa-miR-519d-3p, hsa-miR-526b-3p, hsa-miR-539-5p, hsa-miR-542-3p, hsa-miR-548a-3p, hsa-miR-548a-5p, hsa-miR-548ab, hsa-miR-548ad-5p, hsa-miR-548ae-5p, hsa-miR-548ah-5p, hsa-miR-548aj-5p, hsa-miR-548ak, hsa-miR-548am-5p, hsa-miR-548ap-5p, hsa-miR-548aq-5p, hsa-miR-548ar-3p, hsa-miR-548ar-5p, hsa-miR-548as-5p, hsa-miR-548au-5p,
hsa-miR-548av-3p, hsa-miR-548aw, hsa-miR-548ay-5p, hsa-miR-548az-3p, hsa-miR-548az-5p, hsa-miR-548b-5p, hsa-miR-548bb-5p, hsa-miR-548c-5p, hsa-miR-548d-5p, hsa-miR-548e-3p, hsa-miR-548f-3p, hsa-miR-548f-5p, hsa-miR-548g-3p, hsa-miR-548g-5p, hsa-miR-548h-5p, hsa-miR-548i, hsa-miR-548j-5p, hsa-miR-548n, hsa-miR-548o-5p, hsa-miR-548t-5p, hsa-miR-548v, hsa-miR-548w, hsa-miR-548x-5p, hsa-miR-548y, hsa-miR-549a-3p,
hsa-miR-550a-3-5p, hsa-miR-550a-5p, hsa-miR-5582-3p, hsa-miR-559, hsa-miR-5683, hsa-miR-5688, hsa-miR-5690, hsa-miR-5692b, hsa-miR-5692c, hsa-miR-574-5p, hsa-miR-582-5p, hsa-miR-590-3p, hsa-miR-593-5p, hsa-miR-6074, hsa-miR-6134, hsa-miR-615-3p, hsa-miR-6165, hsa-miR-621, hsa-miR-638, hsa-miR-643, hsa-miR-648, hsa-miR-650, hsa-miR-6500-3p, hsa-miR-6511a-5p, hsa-miR-6513-5p,
hsa-miR-6514-3p, hsa-miR-652-5p, hsa-miR-664a-3p, hsa-miR-665, hsa-miR-6732-3p, hsa-miR-6733-5p, hsa-miR-6739-5p, hsa-miR-6745, hsa-miR-6746-5p, hsa-miR-6748-5p, hsa-miR-675-3p, hsa-miR-6756-5p, hsa-miR-6757-3p, hsa-miR-6761-5p, hsa-miR-6766-5p, hsa-miR-6771-5p, hsa-miR-6800-3p, hsa-miR-6807-5p, hsa-miR-6808-5p, hsa-miR-6811-3p, hsa-miR-6827-5p, hsa-miR-6831-5p, hsa-miR-6851-5p, hsa-miR-6867-5p, hsa-miR-6874-3p,
hsa-miR-6880-5p, hsa-miR-6884-5p, hsa-miR-6893-5p, hsa-miR-7150, hsa-miR-7159-5p, hsa-miR-7160-5p, hsa-miR-764, hsa-miR-769-3p, hsa-miR-7847-3p, hsa-miR-7851-3p, hsa-miR-7977, hsa-miR-802, hsa-miR-8077, hsa-miR-877-3p, hsa-miR-887-5p, hsa-miR-891a-3p, hsa-miR-93-5p, hsa-miR-940, hsa-miR-942-5p, hsa-miR-944, hsa-miR-98-5p
